NALM6
Homo sapiens, Harmonizome dataset Achilles Cell Line Gene Essentiality Profiles

Set type: cell line
Association: gene-cell line associations by sensitivity of cell line to gene knockdown
Measurement: relative cell proliferation

Increased fitness (265):
NPHP4, KIF1C, MYF6, UGT2B17, E2F3, ANXA8L1, UBXN6, FHIT, SAE1, SNAPC4, SOX6, LIG1, PHPT1, H3C11, BAZ1B, DHFR, TBC1D9B, NEK1, ZFHX3, MYCBP2, PSMD8, SSB, CPSF2, KAT8, CCT2,
ABCC5, NRGN, EME1, EIF3I, MBD2, PDE9A, PMF1-BGLAP, CACNG2, ATP6V0A4, FGF12, CBX4, ATOH7, RAB22A, GATAD2A, EIF2B5, INS-IGF2, XYLB, ZNF587, PPP3CB, GEMIN2, KIF1B, PSMC1, SPDEF, IFT27, MLH1,
SYT3, SLC39A10, SIRT4, ELF5, CHST12, IMMP2L, NDUFB2, SLC12A5, GTPBP1, CKAP5, MRPL12, LIG4, IL6R, SLC12A8, SNRPF, TRA2A, E4F1, MDH1, SLC39A5, CARD9, ABLIM3, CRYAA, SENP3, FOXC1, TRAPPC8,
CLIC2, ZNF791, SFSWAP, IL1R1, SLC39A4, TCOF1, KNG1, CTDNEP1, ADIPOR1, TSG101, PSMB3, ZNF81, NDUFB9, INPP5D, GABRR3, MS4A7, PHF11, PMF1, PRSS2, NCBP2, OC90, HSPD1, RNASET2, MPPED1, SET,
NDUFB8, CAPN7, BPGM, FAU, ETFDH, NUDT13, DAG1, HOXB4, TUBA1A, GAL3ST4, SGO1, ZRANB2, NUCB1, MAD2L1, BGLAP, DDOST, PSMB5, APOBEC3G, FNTA, PSMA4, COPS8, TAF1A, SP2, RBMX, ABO,
IRAK4, MORC3, FRK, SENP3-EIF4A1, PARP12, PNPLA8, MOGAT1, ZNF329, KRR1, AMD1, NUP160, IRF1, IRF6, STX17, EBNA1BP2, ARPC1A, SYT9, SNRPA, BACH2, SOD3, AKR1B1, EIF3F, LPAR1, PRPF19, POM121C,
ANXA8, TOP2A, PHKG2, ARPC5, CAP2, GTF3C1, KRT73, NDST3, GLIS1, ZNF696, GNPAT, SLC26A9, TUBD1, MED14, IGFBP4, ST8SIA1, DSTYK, HTR7, FXYD2, GABRB2, ZNF101, IKBKG, VEZF1, ANAPC5, ADPRH,
NKX2-2, SDS, PCDHB11, CHUK, PPIA, BCL2L10, POLR2G, TMOD1, ZNF576, GPR22, ZNF217, ABCC13, GRB2, PSMD13, GALR2, ZNF689, OR5M1, PRPSAP1, CASP8AP2, DNAJB11, PRKCZ, H4C13, GBX1, PSMA3, FETUB,
NUP153, CDK4, SOX14, ZNF41, CHN1, IFNA16, RASA1, ALG1L2, ZNF490, PAK5, UBE3B, OR10S1, COPA, ADAMTS9, HRK, BRCA1, COX8A, POLR1B, PPP1R7, HNRNPA2B1, GRK2, PPME1, PTP4A2, DCLRE1B, AADAT,
FZD8, PI4KA, FANCD2, PRODH, KHDRBS1, HSD3BP4, OXSM, UBA2, NUP93, SAMD4B, AHCYL2, KRT19, CAPSL, PECR, SCARA3, TRPM6, TBL3, RNF181, CX3CL1, ATP6V1G2, OSR2, MTOR, EVX1, MIB1, IRS2,
ESPL1, H2AC12, MNT, IDS, QKI, STEAP3, ERF, FBXW4P1, UBA52, CYP2D6, H3C10, PDF, MED20, RPS12, DDX31

Decreased fitness (226):
BTK, ZNF584, DSG4, CXCL16, ZNRF2, CXCL2, MS4A6E, CYP4F22, MRGPRF, DSG1, TRIM23, EIF2AK2, RASGRP3, WDR90, HCFC2, NECTIN3, EBF1, BCR, RDH5, PIK3R5, ARPC1B, PTGR1, TRAIP, PARP16, FKBP9,
PHF6, CRNN, GATM, EXO1, ZFP91-CNTF, VTA1, NCLN, TFAP4, KLF6, TWNK, TFDP2, PLEKHG1, PLAG1, CLTA, XBP1, INSM2, NSRP1, RHD, MT3, CDK19, SMAD2, SLC16A14, DGCR2, LSAMP, OPN1LW,
LTB, MAPRE2, KCNJ15, GSDME, KRT18, CASP14, MVD, HK3, IP6K3, ZFP64, CCKBR, GPR174, MS4A6A, PIK3R6, AZIN1, FGF13, IMPG2, SRSF4, CHI3L1, SERPINA6, PDCL, HARS1, NR5A1, SLC29A3, KCNN2,
GAL, LAMP1, EFEMP1, LRCH4, H1-9P, SEC22C, MAP3K8, GTF2IRD1, IL27RA, MBOAT7, KCNJ11, ELOC, HOXB8, MMP13, EDAR, DIAPH2, ST8SIA2, OTUD7A, RWDD2A, ECH1, MMP19, SLC9A8, MRPS16, PDE6B, SRPRA,
IKZF2, OR1N2, CHRNA4, RSPRY1, SPATS2L, OR52B2, PPP1R3F, UBE3A, PSKH2, TCEA1, PCSK4, ZBTB25, WFDC10B, HSPA4, MCTP2, SLC31A1, CCL25, PDE4DIP, PDCD1LG2, TRIM17, MRGPRD, MAP3K14, TNNC2, SERPINB8, MCHR1,
MDK, ACKR5, NR4A3, RYR2, RNASE6, SENP8, SCN11A, PYCR2, SGPL1, ADAM12, GPR151, OR2H1, ASL, RRAGB, LEP, PTGER2, SPINK1, GUCY1B2, PSEN1, FFAR2, LY75-CD302, PLOD1, RNASE4, GDPD2, MFHAS1,
KAT2B, MYL7, PLCB4, TRIM48, ERCC8, F2RL1, HSDL2, HYAL1, TRIP6, METTL14, GPR15, PLPP1, CYSLTR1, KRT4, INSRR, ZNF672, RRAGA, DNAH5, PIN1P1, SLC25A4, NFKBIB, COL14A1, STAT6, NGB, CAPN11,
PARP14, ULBP1, CNTF, PCGF6, HHAT, CLCA1, CBFB, CEACAM1, ITGA9, PXK, OR5AU1, BCHE, CD302, RASGRP2, CIRSR, AFF1, MTHFD1, WFDC11, TRIM60, IRF4, TPK1, DMAC2L, ATP11A, MC3R, HLA-DPA1,
DNAJC16, ZNF22, ADAMTSL4, MMP14, S100A13, MED16, TSLP, CUL9, OGFR, BHLHE22, TPM2, VHLL, KIR3DS1, CTSC, WNT4, PSME1, ADAM9, PSTPIP2, TXNDC8, GSR, ANOS1, PLPPR2, GPM6B, DDHD2, IDH3G,
RNF144B
